Organism: Schizosaccharomyces pombe
Source: PomBase single-locus phenotype annotations

Genes whose perturbation gives this phenotype (1):
- mdn1 (midasin): mdn1-L1335S (amino_acid_mutation, Not assayed or wild type, cell growth assay) PMID:27667686; mdn1-F1093L (amino_acid_mutation, Not assayed or wild type, cell growth assay) PMID:27667686; mdn1-F1093S (amino_acid_mutation, Not assayed or wild type, cell growth assay) PMID:27667686; 4 more

Phenotype: resistance to Rbin-1
An increased chemical resistance phenotype observed in the vegetative growth phase of the life cycle in which cells grow in the presence of a higher concentration of Rbin-1 than normal.
Identifier: FYPO:0006781
Synonyms: resistance to Rbin-1 during vegetative growth; resistance to ribozinoindole-1; resistant to Rbin-1
Parent terms: is a increased resistance to chemical during vegetative growth
